Gene list: protein metabolism variant WBPhenotype:0001644
Species: Caenorhabditis elegans
Database: WormEnrichr library RNAi Phenotypes WormBase 2018
Set type: genes associated with a phenotype

Genes (43):
- asg-1 (putative ATP synthase subunit g 1, mitochondrial)
- atp-1 (ATP synthase subunit alpha, mitochondrial)
- clsp-1 (Claspin)
- cogc-5 (Conserved oligomeric Golgi complex subunit 5)
- cox-4 (Cytochrome c oxidase subunit 4)
- cox-5B (COX5B-domain-containing protein)
- cox-7C (Cytochrome c oxidase polypeptide VIIc)
- cyc-1 (Cytochrome c domain-containing protein)
- dnj-21 (Mitochondrial import inner membrane translocase subunit TIM14)
- ech-1.2 (Trifunctional enzyme subunit alpha, mitochondrial)
- etfa-1 (putative electron transfer flavoprotein subunit alpha, mitochondrial)
- F25H5.10 (uncharacterized protein)
- fars-1 (phenylalanine--tRNA ligase)
- gcsh-2 (Glycine cleavage system H protein)
- iars-2 (isoleucine--tRNA ligase)
- idha-1 (putative isocitrate dehydrogenase)
- K07A12.5 (MBD domain-containing protein;Pre-mRNA-splicing factor SLU7;Pre-mRNA-splicing factor SYF2)
- lin-61 (Protein lin-61)
- lpd-5 (NADH dehydrogenase)
- lsy-22 (STI1 domain-containing protein)
- mrpl-15 (Large ribosomal subunit protein uL15m)
- mrpl-23 (Large ribosomal subunit protein uL23m)
- mrpl-47 (Large ribosomal subunit protein uL29m)
- mrpl-54 (Large ribosomal subunit protein mL54)
- mrps-27 (Ig-like domain-containing protein)
- mrps-30 (Mitochondrial Ribosomal Protein, Small)
- mrps-6 (Small ribosomal subunit protein bS6m)
- ndub-10 (NADH dehydrogenase)
- ndub-7 (NADH dehydrogenase)
- nduf-6 (putative NADH dehydrogenase)
- nuo-2 (NADH dehydrogenase)
- nuo-6 (NADH dehydrogenase)
- oxa-1 (Membrane insertase YidC/Oxa/ALB C-terminal domain-containing protein)
- pif-1 (ATP-dependent DNA helicase;ATP-dependent DNA helicase PIF1)
- rab-7 (Ras-related protein Rab-7a)
- rec-1 (uncharacterized protein)
- rpl-24 (Large ribosomal subunit protein eL24)
- rps-10 (Plectin/eS10 N-terminal domain-containing protein)
- spg-7 (AFG3-like protein spg-7)
- tfg-1 (Protein tfg-1)
- tin-44 (putative mitochondrial import inner membrane translocase subunit tin-44)
- tufm-2 (protein-synthesizing GTPase)
- W03C9.5 (PTK2)
